GO term: perinuclear endoplasmic reticulum membrane
Species: Sus scrofa
Database: Gene Ontology annotations
Description: The membrane of the perinuclear endoplasmic reticulum, which is the portion of endoplasmic reticulum, the intracellular network of tubules and cisternae, that occurs near the nucleus.
Identifier: GO:1990578
Synonyms: perinuclear ER membrane
Parent terms: is a organelle membrane; part of endoplasmic reticulum membrane; part of perinuclear endoplasmic reticulum
Aspect: cellular component
Evidence codes: IEA electronic annotation

Genes annotated directly (1):
- PIK3R1 (phosphoinositide-3-kinase regulatory subunit 1): located in, IEA
